SIM1 (SIM bHLH transcription factor 1)
Homo sapiens, ChEA3, GTEx co-expression library

Content: the 300 genes whose expression follows the factor's most closely across GTEx samples

Co-expressed genes (300):
PCDH18 HOXC-AS3 DIRC1 HOXC8 TWIST2 TRAM1 MME SEPTIN11 VGLL3 LINC01111 TRAM2 CTHRC1 LINC00968 COL6A3 BICC1 TWIST1 ADAMTS2 HOXC-AS2 PAPPA HOXC6 RECK LINC01117 FAP LINC01960 DSEL
HTR7P1 OR7E12P CD109 ALDH1L2 EIF2AK4 C6orf120 PCDHGA11 ULBP3 DKK1 LOX LINC01426 PRR16 TMEM119 FBN1 LAMC1 ADAM12 YIPF5 LINC00619 GPX8 ADAMTS12 AZI2 CPM ADAMTS5 LINC02257 IGF2BP2
ADM ANKRD28 REV3L PCDHGB4 SNAI2 CCBE1 COL5A2 LAMC1-AS1 CD248 IQCH-AS1 LINC02454 PCOLCE LINC00517 COL1A2 STEAP1 LOXL2 SVEP1 WNT5A LINC02015 GAS6-DT KDELR3 SPIN2A MIR199A2 DSE RCN1
DAB2 TNPO1 OLFML3 GPR176 LINC01204 HOXC9 KCNK2 PCDHGA10 PTX3 ASPH WASHC5 SRGAP1 MMP14 TSSC2 HOXC4 RRAS2 GOLGA5 ANXA5 HOXC10 OR1Q1 SAR1A PXDN AGAP2-AS1 KIRREL1 SLC66A1LP
CLMP CYP7B1 MDM2 IGF2BP3 FKTN INSYN2B BRIX1 RPSAP52 GOPC CCDC80 LINC01119 FSTL1 FBN2 ACKR4 LINC01465 BCL2L2-PABPN1 LINC00601 COL12A1 LINC00525 TRIAP1 SBF2 LINC01956 TAF1B LINC02104 ULBP1
FRMD6 IKBIP ADAM9 CLEC11A PSG1 LRP1 LINC01085 LINC01787 LNCTAM34A XPOT CLMAT3 EEA1 ABL2 ACBD3 GDF5 LINC00941 STEAP1B DTWD1 MAN2A1 MED1 TBC1D16 FKBP9 CCN4 OPN3 LINC03124
KLHL9 CHAMP1 SLC35B2 PRRX1 SWINGN LINC00519 CALU UTP23 SUCLG2-DT EPRS1 TMX3 RMND1 LINC00960 OR1J4 EMC1 IFNE HIF1A-AS1 NID2 EDA2R GNPNAT1 TRMT5 LINC02349 ARHGAP24 MYO1B PRKD1
CYP19A1 GREM1 EXT2 BFAR PLOD2 MYOSLID CEMIP ASCC3 HMGA2 PRRC1 DCBLD1 NPR3 FAF2 ANGPT1 PTGFR ALG11 COL1A1 RIOK2 ITPRIPL2 MBTPS2 SHOX2 POLR2L SSB CSF1 SBF2-AS1
CTSK LIMA1 CITED2 TIGD6 NECTIN3 RFX8 MYOF AMOTL2 GBE1 FKBP14 PSG5 SEC11A PCDHGA7 TMEM184C UGGT1 SLC24A1 LNCOG THAP12 UTP25 WARS2 DUSP10 POFUT1 GATC DYNC2H1 HYCC1
CMKLR2 POGLUT2 LAMA4 ZZZ3 FBXW8 MIR4527HG POLH GTF2H3 DOLK GUSBP5 ZNF501 VASN NMT2 SLC2A10 GTF2H1 HEATR1 PCDHGA12 RCN3 GARS1 TTPAL ZNF697 HOXC11 POMK ERCC8 SNX6
SMG8 SH3BP4 IGF2BP1 RAD1 LINC02202 UTP20 ASAP1 FNDC3B MGAT2 NABP1 CRIM1 ANXA2 RAET1E-AS1 RECQL WIPI1 PALM2AKAP2 C5orf15 TICAM2 RAD23B NT5E SLFN5 PTGES OR1J2 STXBP5 SKP2
SHC1 TNPO1-DT EXOC4 SNAPC1 SLC30A6 FN1 OSTC SRP72 CHML LINC00840 ZFHX4 ZNF843 FKBP10 HOXC5 PGRMC2 MSH3 LINC00595 XG COPB1 ZNF215 HOXD8 PSMD5 LRP12 TLCD2 GPHRB
